# the cancer related

Organism: Homo sapiens
Source: Enrichr library Enrichr Users Contributed Lists 2020
Set type: gene lists contributed by users
Resource: https://maayanlab.cloud/Enrichr

Genes (407):
ABHD17A, ABR, ACO1, ACTN1, ADAMTS1, ADAMTS2, ADD1, ADH5, ADM, AGPAT3, AKAP12, AKR7A2, AKR7A3, AKR7L, ALDH1A3, AMBRA1, ANTXR2, ANXA5, ANXA6, APBB1IP, ARF4, ARID5B, ARMC9, ARMCX2, ASAP1,
ATP2B4, ATP6V1H, AXL, BDH2, BMP2, BMP4, BNC1, BNIP3L, BRF2, C1QTNF2, C1S, CAND2, CAP1, CAPZB, CARHSP1, CAT, CBS, CCDC80, CCDC86, CCDC92, CCL2, CCND2, CD44, CD47, CD59,
CD81, CDKN2A, CEBPD, CEMIP, CFL2, CITED2, CLMP, CLU, CNN2, CNN3, CNRIP1, COL1A1, COL3A1, COL4A2, COL6A1, COL6A6, COL8A2, COLEC12, CORO1B, CORO1C, COTL1, CPEB1, CPQ, CREB3L1, CSNK2B,
CTDSP2, CTSA, CTSB, CTTN, CUTA, CYB5R3, CYGB, DACT1, DACT3, DCBLD1, DHRS3, DKK1, DKK3, DNPEP, DPP4, DRG1, DSTN, DTNBP1, DUSP10, DYNLL2, DYNLRB1, EDNRB, EFEMP2, EFNB2, EGR1,
EHD1, EIF1B, EIF3L, EIF4EBP1, EMP1, EPAS1, EPB41L2, ERAP1, ESYT1, EXOSC1, EXT1, EYA2, F3, FADS3, FAM89B, FAS, FAXDC2, FBLIM1, FBLN5, FBN1, FBN2, FBXO7, FCMR, FHL1, FHL2,
FLT1, FOXO3, FOXP1, FTH1, FZD2, FZD7, GABARAP, GABARAPL1, GABARAPL3, GATA6, GDF11, GFRA1, GIT2, GLDN, GLMP, GLT8D2, GLUD1, GLUD2, GLUL, GNS, GOSR2, GPATCH1, GPRC5B, GPX8, GYG1,
HDAC1, HECTD3, HEG1, HGF, HIRA, HMOX1, HNRNPA0, HOMER3, HOXB3, HOXB6, HPS1, HSD17B14, HSPB1, HSPB6, HSPBAP1, HSPG2, ICMT, IGFBP4, IL1R1, IL6ST, INPP1, ITGA4, ITGA5, JAG1, JMJD6,
JUN, KCNMA1, KHSRP, KIF1C, KIF7, KLHDC8B, KLHL22, LARP6, LARS2, LBH, LEF1, LMO4, LOXL2, LOXL3, LRCH3, LRRC42, LSS, LTBP4, LURAP1L, LZTS2, MAP4, MAPK7, MAPKAPK2, MARCKS, MEA1,
MED19, MFSD1, MGLL, MICA, MICAL1, MICAL2, MICB, MICOS10-NBL1, MIPEP, MMP14, MMP19, MRC2, MRPL15, MRPS6, MSRB2, MT1X, MT2A, MX1, MX2, MXRA7, MYH9, MYPOP, NBL1, NCOA6, NDUFA11,
NEK6, NFATC4, NFIC, NID1, NISCH, NPC2, NR2F2, NREP, NTAN1, NUPR1, OSBPL10, P4HA2, PALLD, PAM, PAPPA, PARVA, PCK2, PCMT1, PDGFD, PDLIM1, PDLIM2, PDZRN3, PEA15, PEG10, PFN1,
PGLS, PGM1, PGPEP1, PHC1, PHF13, PHLDA1, PHLDA2, PHLDA3, PI4K2A, PIK3IP1, PITHD1, PLEKHF1, PLIN2, PLPP1, PLPP3, PLSCR1, PLTP, POLR2E, POLR2F, POP4, PPP1R15A, PRDM6, PRDX5, PRKCA, PRKD2,
PSMD8, PSPH, PTGER4, PTPN23, PTTG1IP, PXDN, QDPR, QSOX1, RAB7A, RAB8B, RABAC1, RABEP2, RAD1, RBPMS, RECK, RGCC, RHOG, RHOJ, RIN3, RND3, RNF111, RNF114, RNF181, RNF24, RNF41,
RNF7, RNH1, RPS27L, RRAGA, RRAGC, RRAS2, S100PBP, SDHAF2, SDK1, SEC31A, SERPINE1, SF3A3, SF3B4, SGCE, SH3BGRL3, SH3PXD2B, SH3RF3, SIAH2, SIK3, SIRPA, SIX1, SLC2A10, SLC35D2, SMAD3, SMIM7,
SNX18, SPTAN1, SRP14, SRPRA, STC2, STXBP1, SULF1, SUMF1, SUPT7L, SURF4, SYT11, SYT7, TAF12, TAGLN2, TBC1D20, TBCK, TBX2, TCEAL3, TCEAL5, TERF2, TGFBR2, THBS1, THYN1, TIMP2, TIMP3,
TK2, TLE1, TMEM140, TMEM43, TMEM45A, TNFRSF21, TOB2, TP53INP1, TP53RK, TPGS2, TPM1, TPM2, TPP1, TPRG1L, TPST1, TPST2, TRAM1, TRAM2, TRIM8, TRIOBP, TRIP6, TSEN34, TUBA1B, TUBB, TUBB3,
TUBB4B, TULP3, TULP4, TWSG1, TXNIP, UBE2J2, UBE2L3, UBE2L5, UBE2L6, UCHL3, VASN, VAT1, VCAN, VCL, VEGFC, VOPP1, VPS37B, VPS52, VRK3, WDR1, WDR83OS, WFS1, WLS, ZBTB20, ZBTB4,
ZCCHC24, ZFP36L1, ZFYVE21, ZNF521, ZNRF1, ZSCAN18, ZYX
